# Leukemia_Chiaretti07_108genes

Organism: Homo sapiens
Source: GeneSigDB
Tissue: Leukemia
Study organism: Human
Platform: affy_HG-U95Av2
Source paper: PMID 17488685, SuppTable11

Table 1. Genes differentially expressed between adult T-ALL overexpressing ABL1 and the remaining TALL cases. Genes are rank-ordered according to their p-value.

Genes (102):
ABCA2 ACSL1 ACTL6A AHNAK ANXA1 ARHGDIB ARHGEF7 ARPC3 ATRX ATXN2 BCL11A BLTP1 CAMK2G CDC7 CDK11A CEP135 CLASP2 CLEC2B CPOX CSTF2 DEK DESI2 DICER1 DMXL2 DNMT1
DNTT DUSP10 EED EZH2 FHL1 FLNA FNBP4 FUS GAPVD1 GATA1 GINS1 H1-0 H1-2 H2AC19 H2AC6 HABP2 ID1 IFITM3 ITPR3 JUN JUNB KLF6 LDLR LGALS1 LSM7
MAF MAPK9 MCL1 MELK MINPP1 MT2A NAE1 NCF4 NDUFV2 NFATC3 NFIL3 NOTCH3 NPTN NPTX2 NR2C1 NUP58 PALM2AKAP2 PHF8 PIK3R4 PPWD1 PTGER4 PTOV1 PTPRE RASA1 RASGRP1
RBPJ REV3L RFC4 RIF1 RP11-368J21.2 SACM1L SH3BP5 SLC11A2 SNORA48 SOCS2 SPON1 SPRY2 STIL STK17B SUGP2 TES TIPARP TMEM41B TMSB10 TOPBP1 TRIM33 TRRAP TSC22D3 TUBGCP3 USP33
ZMYM2 ZWINT
